# Mesenchymal Stem cell:Placenta

Organism: Homo sapiens
Source: Enrichr library CellMarker Augmented 2021
Set type: marker genes of a cell type
Resource: http://biocc.hrbmu.edu.cn/CellMarker/

Genes (11):
VCAM1 ITGB1 ACTA2 NT5E CD34 ENG MCAM PTPRC ITGA1 CD44 FZD9
